Organism: Homo sapiens
Source: Harmonizome dataset GeneRIF Biological Term Annotations
Set type: biological term
Association: gene-biological term associations from literature-supported statements describing functions of genes
Measurement: association by literature curation

Genes (632):
CALCRL, RAD51, KMT2A, HLA-B, STX16, NAIP, USP6, COL1A1, SLC12A7, PAX6, ACE, LCAT, S100A8, MTOR, CDC25C, PARP14, ATXN2, NR3C2, HSPA4, IL5, TNFRSF10A, GLIPR1, APOA1, HSPA5, AVP,
SPAST, ERBB3, CYP2C8, HDC, CRYGD, KCNE2, MALT1, SLC17A5, MAPK14, SNAPC1, MYH11, CYP1A1, CFLAR, HPGD, EIF4G1, SAMHD1, NCOR1, IL1B, NOS3, HAND1, API5, MIR221, RHCE, BCL2L1, MTHFR,
SND1, TLR7, LPL, AKT1, PLTP, ITLN1, SLC12A5, ATG7, CBFB, NPPC, CD14, GP1BB, ZAP70, PSMD2, RNH1, RET, CDKN1A, HSPB1, NR1D1, TSLP, TOR1A, CXCL8, NLRP12, MIR106B, KCNE1,
GSTA2, CEACAM1, TERC, DUSP6, MLH1, PNPLA2, GDF6, HTR2C, AGT, AREG, SLC40A1, HNRNPK, NCR3, FYN, CXCL13, PRDX5, SPP1, RARA, ATG16L1, HRAS, ESR2, DCTN1, STAT6, SHBG, SDCCAG8,
TNFRSF14, C9orf72, TFF3, BIRC5, CRYAA, PGR, PDGFRA, CCL3L1, EGFR, RUNX1, PSEN1, GRK2, NOD2, MAPK1, HNRNPLL, HOXB7, MDM2, VAMP4, XIAP, TIMELESS, LTA, MBL2, LMNA, CYP2C9, FPR3,
SLC25A13, MVK, PMPCB, CNGB3, BEST1, FGF1, FABP6, ADRB2, CP, STAT3, PLA2G6, POLH, NRAS, CYP1A2, CHIT1, DEFB4A, ATXN3, RPE65, AURKA, PTEN, MUC16, WFDC2, SIRT1, GSTM1, TAS2R38,
SPG11, LALBA, PROM1, MIR96, MT-ND5, PRG2, RSAD2, APOBEC3G, SLC24A5, STX11, TRIM5, MYH7, KLRC1, HTR1A, TTR, CYP1B1, LDLR, HIF1A, HMGB1, WAS, PIK3CA, EPO, TRD, GLI3, APOB,
GSTA1, RHD, NPC1, HSPA9, SUMO1, TCF21, IL6R, SLX4, DAO, CIITA, KRT10, IL13, KLRC2, IL2, TERT, EIF5A, IGHMBP2, MAPK3, DNASE1L3, CASR, PGF, TRG, DRD4, ITGAL, AGXT,
INSIG1, SFRP4, CETP, LARP4, SALL4, ADAR, GREM1, NTRK2, MAPK7, SSRP1, HAMP, ERN1, TLR9, ITGA2, WNK3, JAK1, SP1, VEGFA, IL12A, CSNK2A1, DRD1, ABCG2, SERPINA1, GJB1, HEMK2,
PPARA, TSHR, RUVBL1, GAK, MIR222, IL6, UBQLN1, TLR4, FGF23, CCL11, NFKBIA, PBX2, PSAP, RARRES2, GPT, VCP, APP, SELE, BRD2, HTT, CSF2, KMT2D, MDM4, TIMP2, VHL,
ADIPOQ, TPMT, PRSS1, GBA1, STYK1, ITGAX, CYP2A6, SMARCB1, FCER2, SERPINB5, MAPK9, LMAN1, CENPA, NEWENTRY, SPINK5, FLT3, PANK2, IGHE, ELAC2, PCSK9, ERBB4, GGT1, GH1, SERPINE1, NOG,
AGER, TOP1, CHEK2, RASSF1, NKX3-1, KAT5, CD86, CTF1, CASP8, UCN2, TNF, NFE2, GPER1, G6PD, PKHD1, SLC12A2, COL2A1, APEX1, SLC27A2, SLC6A3, RXRA, SNAPC4, KCNV2, MMP3, PDHA1,
PAX2, DRD2, SLC12A4, SORT1, IRS2, BCL2, NOX5, MT1A, KDM3A, AIP, MSH3, SELP, NOD1, CYP7B1, GNAQ, MMP2, PCGEM1, SNCA, MSH2, TRPV4, CCL5, TIMP1, HLA-G, RLBP1, CD40LG,
DGUOK, HBA1, SLC27A4, CES2, ESR1, ALPL, MBNL1, ARMS2, EZH2, NCAM1, SERPINA6, CDH1, CYP8B1, H19, VTCN1, APOE, ABCB1, GSK3B, MIR223, TREX1, PINK1, ATP6V0A2, CFB, PARP1, MTAP,
FOXP3, GJC2, FLG, RRM1, HSPG2, IFNG, AMH, DEFB1, SMN1, HPRT1, PRTN3, SERBP1, HOXB13, BACE2, TRPM7, TNFRSF1B, BRAF, SCN5A, CSF3, DNMT3B, GSTT1, PPARGC1A, TLR8, FBN1, APOA4,
EGF, PNPT1, KL, HRH1, NR1H3, IGF1R, AQP4, SLC19A1, CCND3, HMMR, ID2, S100A9, CDKL5, RB1, EPAS1, INS, VCAM1, ELN, CIDEA, EFEMP2, IDH1, EPHB2, SOD1, UBQLN2, PDPK1,
IKZF1, PTPN6, ANPEP, TCF7, C3, CDX2, CFH, LARP7, F3, HBEGF, SLC7A5, TTF1, PAPPA, TNFRSF1A, JAK3, TNNT2, CAV1, UROD, HBB, MC4R, CD46, VEGFC, KLF2, NFKB1, CD59,
AVPR2, RBSN, GHR, HLA-C, ERBB2, RNASEL, MKI67, TP63, F2RL3, BAK1, MMP9, CTSS, FCGR2B, SLC12A6, F7, HLA-DRB1, ADAM33, SQSTM1, SERPINB4, NR0B2, FLT1, GABRB2, TERF1, CHI3L1, HLA-E,
PPP3CA, MIR155, S100A1, GRM1, LRRK2, WNT5A, ROCK1, SLC44A2, TOP2A, PRLR, CD209, AGTR2, SLC12A1, MIR145, GRK1, FXN, ATR, PTK2B, IGF1, SLC12A3, DIO3, SCGB1A1, ADRB1, COMT, GDF7,
CYLD, IGFBP1, BMP2, SNCG, DUX4L1, NR1I2, CNDP1, LPA, ST2, TP53, IL7, LCN2, MYBPC3, HTR2A, UHRF1, GJA1, E2F1, TARDBP, MYC, SGK1, PBX1, CLCN1, GEN1, BSG, MET,
TNNI3, FMR1, HP, BRCA1, BSCL2, DNA2, NPPB, SOST, ADARB1, NEFH, AR, ATM, INSL3, INSR, PTX3, PAH, PRKDC, SLC6A4, DEFB103B, GPX1, STAT2, CRP, VAMP7, APLN, HLA-DQB1,
HMOX1, CDC42, MYCN, LARP6, MSR1, FOXP1, VIM, MEFV, WWC1, CDKN2A, UGT1A1, MGMT, BMP15, COL3A1, F8, BAX, AUH, BDNF, B2M, IL4, MAPT, F10, MAD1L1, S100B, LRP1,
SOAT1, ERCC1, NHEJ1, VPS13B, JAK2, RUNX2, TCF7L2, CD48, FBXW4, EDN1, ATF6, NRXN1, CXCR1, C4B, ICAM1, SFTPD, PPARG, CDC20, CDK1, BRCA2, ERCC3, PICALM, PARK7, LEP, ETV6,
PSIP1, FRZB, HLA-DQA1, RBBP8, FAS, IFITM5, PTBP1, NCOA2, IL18, GDF9, MARK4, RARG, NPPA, KCNQ1, F2, MYOC, CD58, SFN, CYP17A1, FASLG, TNFSF14, VWF, RIMS1, RPSA, ARSA,
CALCA, LOXL2, NPY, TP73, MUC1, GHRL, ATP7B, NECTIN1, CMA1, TLR3, TH, NAMPT, SCO2, CES1, CST3, MT2A, SCARB1, LOX, ADA, TGFBR2, PTGS2, ALMS1, TET1, EFNA3, KRAS,
AS3MT, H2AX, NCOR2, TNFSF10, CYP2C19, WIF1, DSC3

Gene list: even
